Organism: Danio rerio
Source: Alliance of Genome Resources curated wild-type expression
Aspect: zebrafish anatomy

Genes expressed here (8):
- kiss1ra (KISS1 receptor a): (Adult, immunohistochemistry) PMID:31471710
- inaa (internexin neuronal intermediate filament protein, alpha a): (Adult, immunohistochemistry) PMID:30387501
- gdnfa (glial cell derived neurotrophic factor a): (Adult, immunohistochemistry) PMID:18072082
- inab (internexin neuronal intermediate filament protein, alpha b): (Adult, immunohistochemistry) PMID:30387501
- pcdh19 (protocadherin 19): (Adult, RNA in situ) PMID:25612302
- abhd12 (abhydrolase domain containing 12, lysophospholipase): (Adult, RNA in situ) PMID:27890673
- maoa (monoamine oxidase a): (Adult, RNA in situ) PMID:16917825
- pink1 (PTEN induced kinase 1): (Adult, immunohistochemistry) PMID:20600915

Structure: stratum album centrale
Has hypothalamic inputs.
Identifier: ZFA:0001351
Synonyms: strata album centrales
Parent terms: is a anatomical entity; is a portion of tissue; part of tectal neuropile
